# PMC4082627-12864 2014 6197 MOESM8 ESM.xlsx-GATA3 only-Nearest Ensembl GATA3

Organism: Homo sapiens
Source: Enrichr library Rummagene transcription factors
Set type: gene sets mined from supplementary tables of open-access papers
Resource: https://rummagene.com/

Genes (1478):
AAGAB AARD ABCA1 ABCA12 ABCA5 ABHD12B ABL1 ABRA ACKR3 ACOT12 ACP3 ACSL3 ACTB ACTL7A ACTL7B ACYP2 ADAM2 ADAM30 ADAMTS17 ADAMTS18 ADARB1 ADCK1 ADCY1 ADCY5 ADCY9
ADD3 ADGRA2 ADGRB3 ADGRF1 ADGRF3 ADGRL2 ADIPOR2 ADNP ADORA2A ADRB2 AFF3 AGGF1 AGO2 AGPAT2 AGR2 AHR AIF1L AKAP11 AKAP12 AKAP13 AKAP6 AKIRIN2 ALDH1A3 ALKAL2 ALOX15B
ALX1 AMBRA1 AMDHD1 AMIGO2 ANGPT1 ANKEF1 ANKFN1 ANKRD1 ANKRD11 ANKRD46 ANKRD50 ANKS1B ANXA13 ANXA2 ANXA2P2 AP1S3 AP2S1 AP3S1 AP4E1 AP5S1 APBB2 APOH ARHGAP12 ARHGAP21 ARHGAP24
ARHGAP32 ARHGAP40 ARHGEF26 ARHGEF28 ARID3B ARID5B ARL14 ARL4A ARL5B ARL6 ARMC5 ARNT2 ARPP19 ARSB ARSG ASNSD1 ATAD2 ATF3 ATF7IP ATG16L1 ATG4C ATOSA ATP10B ATP1A1 ATP1B1
ATP2B1 ATP2C2 ATP5F1E ATP5F1EP2 ATP5MC3 ATP6V0D2 ATP6V1C1 ATP6V1F ATP6V1H ATP8B4 ATPAF1 ATRNL1 ATXN7 ATXN7L3B AURKA AVL9 AXIN2 AZIN1 B3GNT6 B4GALNT2 B4GALT5 BACH1 BAHD1 BANK1 BASP1
BBS4 BBS9 BCAS3 BCHE BCL11A BCL2 BCL2L1 BCL2L10 BCL3 BCL9 BFSP1 BICD2 BIRC6 BLM BMP5 BMPER BMPR1B BMPR2 BNC2 BOD1 BOD1L2 BORCS5 BPTF BRD7 BRDT
BRINP3 BRMS1L BRWD1 BTBD9 BTD BZW1 C1QTNF9 C1QTNF9B C8orf44-SGK3 CA2 CAB39L CACHD1 CACNA1E CACNG1 CACNG4 CACNG6 CACYBP CADPS2 CALB1 CALCR CAMLG CAND1 CAP2 CAPN13 CAPN2
CARTPT CASD1 CASQ2 CASR CAST CBLN4 CBR4 CBS CC2D1B CCDC125 CCDC152 CCDC170 CCDC34 CCDC47 CCDC54 CCDC81 CCDC83 CCN5 CCNG2 CCNL1 CCSER1 CD101 CD164 CD180 CD2
CD3E CD47 CD55 CD83 CD96 CDC42EP3 CDCA7 CDH1 CDH11 CDH12 CDH18 CDH26 CDH4 CDH8 CDK14 CDK5RAP2 CDK8 CDKAL1 CDYL CDYL2 CELF3 CENPW CEP112 CEP120 CEP295NL
CEP350 CEP95 CETN3 CFAP418 CFAP90 CFTR CHD6 CHGA CHGB CHL1 CHML CHMP3 CHPF2 CHRNA9 CLCF1 CLDN3 CLK3 CLRN1 CLSTN2 CLTC CNBD1 CNGB3 CNNM4 CNOT2 CNTN2
COA8 COCH COG3 COL11A1 COL12A1 COL28A1 COL5A1 COLEC10 COQ6 CORO2A COX16 COX17 COX6C COX8C CPEB4 CPNE3 CPNE5 CPQ CRACDL CRADD CRB1 CRBN CREBBP CREBRF CRIM1
CRISPLD2 CRNN CRTC3 CRYBG1 CSNK1A1 CSNK1G3 CSRNP2 CSRP1 CSTF1 CSTPP1 CTNND2 CTSB CTTN CUEDC1 CUX1 CXCL13 CXCR4 CXXC4 CYB561 CYP19A1 CYP27B1 CYRIA CYTH3 DAB2 DAB2IP
DAD1 DAP DAPK1 DAPL1 DBNDD1 DCAF4 DCAF4L1 DCAF4L2 DCAF7 DCBLD1 DCN DCP2 DCTN1 DCUN1D1 DDAH1 DDX42 DECR1 DEGS1 DENND1A DENND3 DEPDC1B DERL1 DGLUCY DHRS1 DHRS9
DHX40 DIP2B DKK2 DLD DLG1 DLG2 DLG5 DMRT2 DMXL2 DNAH5 DNAJB6 DOCK8 DOK5 DPM1 DPY19L1 DPYS DSCAM DST DSTN DTWD1 DUSP10 DUT DYRK2 EBAG9 ECHDC3
ECSIT EDEM3 EDN2 EDN3 EEA1 EEIG1 EEIG2 EFCAB3 EFHB EFHD1 EFNA3 EFNA5 EGF EGLN3 EHBP1 EIF3E EIF4B ELAPOR1 ELF1 ELF3 ELL2 ELMOD2 ELOVL7 EMC2 EMC3
EMCN EMILIN3 EML1 EML4 EML5 EMP2 ENC1 ENPP2 ENTREP1 EPAS1 EPB41L5 EPC1 EPHA3 EPHA4 EPHA6 ERBB4 ERC2 ERG ERG28 ERLN ERN1 ERRFI1 ESD ESR1 ESRP1
ESRRG ESYT2 ETNK1 ETS2 ETV3L EVA1A EVL EXOC4 EXOC6B EYA2 F2RL1 FABP5 FABP5P3 FAF2 FAHD1 FAM110B FAM124B FAM174B FAM178B FAM209A FAM209B FAM20A FAM217B FAM227B FAM228A
FAM234B FAM32A FAM91A1 FANK1 FBXL14 FBXO32 FBXO33 FBXO43 FBXW11 FBXW2 FBXW7 FCRL3 FCRL5 FEM1B FER1L6 FFAR2 FGD5 FGF10 FGF7 FHIT FIGN FILIP1L FKTN FLG2 FLVCR2
FMO5 FNBP1 FOXA1 FOXA2 FOXC1 FOXD2 FOXJ3 FOXL2 FOXP1 FRG1 FRS2 FSCB FSIP1 FSIP2 FSTL5 FUT9 FZD1 FZD6 FZD7 FZD8 G2E3 G3BP2 GABPB1 GADL1 GALNT16
GALNT3 GALNT7 GALNTL6 GAREM1 GARIN2 GASK1B GATA3 GBE1 GBGT1 GCA GCLC GCNT1 GCNT2 GDAP2 GDNF GDPD1 GDPD4 GHITM GHSR GIN1 GJA3 GJA8 GLCCI1 GLDN GLI3
GLIS3 GLRA1 GLYATL3 GMFB GNA12 GNA13 GNA14 GNAQ GNB5 GOLM1 GOLPH3L GOLT1A GON4L GPATCH2 GPD2 GPHN GPHRA GPHRB GPR137 GPR139 GPR151 GPR52 GPR65 GPR87 GRAMD1A
GRAMD1C GRAMD2B GRB2 GREB1 GRHL1 GRHL2 GRHPR GRIK2 GRIP1 GRXCR2 GSK3B GSX2 GTF2A1 GULP1 GXYLT1 H2AC21 H3-3A H3-5 HACD3 HAS2 HCAR2 HCAR3 HCRTR2 HDC HDGFL3
HECTD1 HEG1 HELLS HELZ HERC1 HES1 HIF1A HINT1 HIVEP1 HMCN1 HMGCLL1 HMGCS1 HMGCS2 HMOX2 HNMT HNRNPA2B1 HOOK1 HOXB1 HOXC13 HPSE2 HRH3 HS2ST1 HS3ST3A1 HS6ST1 HTR2A
HTR2B HYDIN IBA57 ICA1 ICAM2 ICOS ID4 IFFO2 IFNG IFT122 IGF2BP1 IGFBP3 IGHMBP2 IKZF2 IL16 IL1R1 IL20RB IL22 IL36R IL6 IMMP2L INAVA INO80 INPP4B INPP5D
INSIG1 INSYN2B INTS2 INTS8 IQCJ IQSEC3 IRF5 ISL2 ITGA4 ITGB1 ITGB5 ITGB6 IVNS1ABP IWS1 IZUMO2 JARID2 JCAD KALRN KAT6B KAZN KBTBD2 KCMF1 KCNC1 KCNC2 KCNG1
KCNH7 KCNJ3 KCNJ8 KCNK2 KCNK9 KCNMB4 KCNS2 KCNS3 KCNV1 KCTD18 KCTD3 KDM2A KDM4C KDM5B KIAA1614 KIAA1958 KICS2 KIF26A KIF2A KIF4A KIF4B KITLG KLC2 KLF10 KLF13
KLF4 KLF6 KLF7 KLHL2 KLHL28 KLHL38 KLHL5 KMT2C KNOP1 KNTC1 KRR1 KRT20 KRT7 KRT8 KRTAP10-1 KRTAP10-10 KRTAP10-11 KRTAP10-12 KRTAP10-2 KRTAP10-3 KRTAP10-4 KRTAP10-5 KRTAP10-6 KRTAP10-8 KRTAP10-9
KRTAP19-1 KSR2 KTN1 LAMB1 LAPTM4B LDHAL6A LDHAL6B LEO1 LGALS3 LGALS8 LIMA1 LIMCH1 LMNB1 LMOD2 LMOD3 LMX1B LPCAT1 LPIN2 LPP LRATD2 LRBA LRCH1 LRFN5 LRIG2 LRP12
LRP1B LRP2 LRRC37A LRRC37A2 LRRC37A3 LRRC37B LRRC42 LRRC49 LRRCC1 LRRTM3 LSM3 LSM6 LUZP2 LY6H LY86 LYPD1 LYPD6 LYPD6B LYPLAL1 LYSMD2 LYZL1 LYZL2 MAB21L2 MAB21L3 MACF1
MACO1 MACROH2A1 MAF MAGI3 MAN1A2 MAP2K3 MAP3K1 MAP3K19 MAP3K2 MAP3K20 MAP3K3 MAP7 MAPK6 MAPKAP1 MAPKAPK5 MARCHF10 MARCHF3 MARK4 MATN3 MBOAT2 MCC MCUR1 MDM2 MDM4 MECOM
MED13 MEMO1 METTL15 METTL15P1 METTL2A METTL2B METTL4 METTL9 MFSD1 MIER3 MINDY3 MIOS MITF MIXL1 MKX MLLT10 MMD MMP16 MMP17 MN1 MON2 MPDZ MRC2 MREG MROH5
MRPS30 MRTFB MSANTD1 MSH6 MSI2 MSMP MSRB2 MSX2 MTA3 MTCL1 MTDH MTERF3 MTPAP MTSS1 MYL12A MYL12B MYO1B MYO5A MYO5C MYORG MYT1 NAA20 NAA38 NAALADL2 NACC2
NARS2 NAT1 NAT2 NAV2 NBAS NBN NCALD NCKAP5 NCOA1 NCOA2 NDUFB9 NDUFS4 NECAB1 NEDD4 NEK7 NELFCD NEMF NEUROD1 NFIA NFIB NFIL3 NFKB1 NFYB NIBAN1 NINL
NIPAL2 NKAIN3 NKX2-4 NKX6-1 NMD3 NME7 NOL10 NOL11 NOM1 NOPCHAP1 NOTCH2 NOVA1 NPNT NPTN NR2F2 NR5A2 NRARP NRCAM NRIP1 NRP1 NRSN1 NSMCE2 NSUN6 NSUN7 NTAQ1
NTM NTRK1 NUBP1 NUDCD1 NUDT12 NUDT7 NUP35 NVL NXPH1 ONECUT1 OR1D2 OR1D4 OR1D5 OR2V2 ORC2 OSBPL8 OSBPL9 OSGIN2 OSR2 OTOL1 OTOS OTUD1 OTUD6B OTULINL OXR1
P2RY2 P4HA1 PABPC1 PABPC3 PACS1 PALMD PAM PAPOLB PARD3 PARN PAWR PCDH10 PCDH7 PCOLCE2 PCSK2 PDE4D PDE9A PDIA6 PDIK1L PDP1 PDSS2 PEF1 PEX13 PFKP PGAP1
PGPEP1L PHACTR1 PHACTR3 PHF14 PHF3 PHLDB1 PHLDB2 PHOSPHO1 PHTF1 PICALM PIGC PIK3CB PIP PIP4K2A PIP4P2 PITPNC1 PKHD1L1 PKIA PKIB PKP4 PLA2G4A PLA2G4D PLCB1 PLCG1 PLCG2
PLCL1 PLCXD2 PLEKHF2 PLEKHG3 PLK2 PLOD2 PLPP3 PLS1 PLSCR4 PLSCR5 PLXDC2 PLXNA1 PNKD POFUT1 POLG POLG2 POLR3C POM121L12 POU5F1 POU5F1B PPARD PPFIBP2 PPM1B PPM1H PPP1R12B
PPP1R15B PPP1R17 PPP1R1C PPP1R3D PPP2R3A PPP2R5C PPP3CA PPP4R4 PRDM7 PRDM9 PRELID2 PRELID3B PRG4 PRKAA2 PRKACA PRKACB PRKAR1A PRKCA PRKCE PRKD1 PRLH PRLR PRMT7 PROKR1 PRPF18
PRPF38B PRR11 PSD2 PSMB1 PSMB4 PSMC5 PSMD12 PSMG1 PSPC1 PTBP2 PTDSS1 PTGER2 PTGER4 PTH2R PTK2 PTP4A2 PTPDC1 PTPN21 PTPN4 PTPRC PTPRJ PTPRK PTPRQ PTPRT PTRH2
PTX3 PURB PXDN PYGB PYGL QSOX1 RAB10 RAB27A RAB35 RAB3IP RAD18 RAD23B RAD51B RAD54B RAG2 RANBP10 RANBP9 RAP1B RAP1BL RAPGEF1 RARB RASA2 RASGEF1B RASSF3 RAVER2
RBBP8 RBL2 RBM47 RBMS1 RC3H1 RCAN3 RCBTB1 RDH16 RELL1 RELT RFTN1 RGMA RGS18 RGS22 RGS6 RGSL1 RHOB RHOBTB3 RIMS2 RIN2 RIPK2 RIPK4 RIPOR2 RMDN1 RND3
RNF103 RNF103-CHMP3 RNF130 RNF139 RNF145 RNF19A RNF19B RNF32 RNF43 RPA3 RPL22L1 RPL37A RPL37AP8 RPL38 RPLP1 RPRD2 RPRM RPS29 RRM2B RSPO2 RUBCNL RUNX1 RUNX1T1 RUSC2 RXRA
RYK S100A10 S100A11 SACK1B SALL3 SAMD10 SAP30BP SARS1 SASH1 SATB1 SCG3 SCGB3A2 SCHIP1 SCNN1G SDC2 SDC4 SDK1 SDR42E1 SEC11A SELE SELENON SEMA3C SEMA3D SEMA3E SEMA4C
SEMA4D SEMA5B SEMA6A SERPINC1 SETD5 SETDB1 SFXN3 SGK3 SGMS1 SH2D3C SH2D4B SH3BP5 SH3GL3 SH3PXD2B SH3RF2 SH3TC1 SHCBP1L SHH SHISA2 SHQ1 SHROOM1 SHTN1 SI SIDT1 SIL1
SIPA1L2 SIPA1L3 SIRT4 SIX2 SIX3 SKAP1 SLA SLC10A5 SLC13A1 SLC16A7 SLC19A2 SLC1A3 SLC1A4 SLC22A10 SLC22A16 SLC22A25 SLC22A9 SLC24A3 SLC24A4 SLC24A5 SLC25A19 SLC25A24 SLC25A25 SLC25A3 SLC25A36
SLC25A51 SLC25A52 SLC26A7 SLC27A2 SLC2A8 SLC30A8 SLC35F3 SLC38A1 SLC38A2 SLC38A4 SLC38A6 SLC39A10 SLC39A8 SLC41A2 SLC4A10 SLC4A8 SLC60A1 SLC7A1 SLC7A13 SLC9A2 SLC9A8 SLCO6A1 SLITRK1 SLITRK6 SLMAP
SMAD2 SMAD3 SMG8 SMIM14 SMURF2 SMYD3 SNN SNTB1 SNTB2 SNX13 SNX16 SNX2 SNX29 SNX29P2 SNX31 SOCS2 SOCS5 SORCS1 SOS2 SOWAHB SOX13 SOX2 SOX5 SOX9 SP3
SP4 SPAG1 SPAG17 SPATA17 SPATA31D1 SPATC1L SPATS2L SPINK14 SPIRE2 SPOP SPOPL SPPL2A SPPL3 SPRY1 SPRY2 SPRY4 SPTLC2 SPTSSA SPTSSB SQLE SRBD1 SRGAP1 SRRM1 SRSF1 SSPN
SSTR1 ST3GAL2 ST6GALNAC4 ST8SIA4 STAG1 STAM2 STARD13 STC2 STK3 STK31 STK32B STMND1 STN1 STON2 STOX1 STPG2 STRADA STX6 STXBP4 SUCLA2 SUCNR1 SUCO SULF1 SULT6B1 SUSD6
SVIL SYBU SYCP1 SYCP2 SYDE2 SYK SYNDIG1 SYPL1 SYT1 SYT10 SYT12 SYT2 SYTL2 TACO1 TAFA2 TAFA5 TANC2 TANK TARS1 TATDN1 TBC1D2 TBC1D30 TBC1D31 TBC1D5 TBCA
TBK1 TBL1XR1 TBX3 TCF7L1 TCP11L1 TCP11L2 TDRD5 TDRKH TEAD1 TECRL TEKT5 TENM4 TENT5C TEP1 TET2 TEX101 TEX2 TEX47 TFAP2C TFPI TGFB2 TGFBR2 TGM2 THADA THBS1
THBS2 THEM4 THEM5 THEMIS THSD4 TIMCC TIPE3 TLE1 TLE4 TLK2 TM4SF1 TMBIM1 TMC5 TMCC3 TMEM116 TMEM120B TMEM140 TMEM150C TMEM168 TMEM17 TMEM242 TMEM38B TMEM53 TMEM64 TMEM65
TMEM67 TMEM72 TMEM74 TMEM87A TMOD2 TMOD3 TMPRSS11E TMPRSS13 TMPRSS15 TMTC2 TMX4 TNFAIP8 TNFRSF11B TNFSF10 TNFSF18 TNFSF8 TNP1 TNRC18 TNRC6A TNS1 TNS3 TOMM6 TOP1 TP63 TPBG
TPD52 TRAF3IP2 TRAP1 TRAPPC9 TRIB1 TRIB3 TRIM25 TRIM32 TRIM42 TRIM54 TRIQK TRIT1 TRPM7 TRPS1 TSC22D2 TSGA10 TSHB TSHZ3 TSPAN2 TSPEAR TSPYL1 TSPYL5 TSPYL6 TTC28 TTF2
TUBA1C TUBB1 TUFT1 TXK TYRP1 TYW2 UACA UBA5 UBE2D2 UBE2E2 UBE2H UBE2N UBE2NL UBE2T UBE3C UBE4B UBL3 UBR5 UBXN2B UGT2B10 UGT2B11 UGT2B15 UGT2B17 UGT2B28 UGT2B4
UGT2B7 UNC13C UNK UQCR10 USP25 USP50 USP8 VAC14 VANGL1 VAV3 VCPIP1 VEPH1 VGLL4 VHL VIM VIPAS39 VIRMA VMP1 VPS13B VTCN1 VTI1A VXN WASHC3 WASHC5 WASL
WBP1L WDR72 WDR93 WFDC5 WNT11 WNT7B WWC1 WWOX WWP1 XBP1 XPNPEP1 XTBD1 XYLT1 YES1 YLPM1 YPEL2 YPEL5 YWHAZ YY1AP1 ZBBX ZBTB10 ZC3H13 ZC3H14 ZCCHC7 ZDHHC20
ZDHHC3 ZDHHC7 ZFAND6 ZFHX3 ZFP36L1 ZFP64 ZFPM2 ZG16 ZHX1 ZHX2 ZHX3 ZMYM2 ZMYND11 ZNF217 ZNF281 ZNF385B ZNF462 ZNF536 ZNF592 ZNF608 ZNF697 ZNF703 ZNF704 ZNF706 ZNF764
ZNF804A ZNF831 ZSWIM6

Study: PMC4082627
